Organism: Rattus norvegicus
Source: Alliance of Genome Resources disease annotations
Evidence codes: IEA electronic annotation

Associated genes (1):
- Kcnk9 (potassium two pore domain channel subfamily K member 9): implicated via orthology, IEA based on KCNK9 (Hsa)

Disease: Birk-Barel syndrome
A syndrome that is characterized by intellectual disability, hypotonia, hyperactivity and facies, has material basis in heterozygous mutation in the KCNK9 gene on chromosome 8q24.
Identifier: DOID:0050675
Synonyms: BIBARS; Birk-Barel intellectual disability dysmorphism syndrome; Birk-Barel mental retardation dysmorphism syndrome; KCNK9-RELATED CONDITION; mental retardation with hypotonia and facial dysmorphism
Parent terms: is a autosomal dominant disease; is a intellectual disability; is a syndrome; is a Muscle Hypotonia; is a Craniofacial Abnormalities
